Organism: Escherichia coli K-12
Source: Gene Ontology annotations
Aspect: biological process
Evidence codes: IEA electronic annotation

Genes annotated directly (2):
- purD (phosphoribosylamine--glycine ligase): involved in, IEA
- purF (amidophosphoribosyltransferase): involved in, IEA

Further genes annotated to more specific terms (4):
- add (adenosine deaminase)
- purM (phosphoribosylformylglycinamide cyclo-ligase)
- hpt (hypoxanthine phosphoribosyltransferase)
- apt (adenine phosphoribosyltransferase)

GO term: purine nucleobase biosynthetic process
The chemical reactions and pathways resulting in the formation of purine nucleobases, one of the two classes of nitrogen-containing ring compounds found in DNA and RNA, which include adenine and guanine.
Identifier: GO:0009113
Synonyms: purine base anabolism; purine base biosynthesis; purine base biosynthetic process; purine base formation; purine base synthesis
Parent terms: is a purine nucleobase metabolic process; is a nucleobase biosynthetic process; is a purine-containing compound biosynthetic process
Child terms with annotated genes: purine nucleobase salvage (3); adenine biosynthetic process (2); guanine biosynthetic process (1); hypoxanthine biosynthetic process (1)
